Organism: Homo sapiens
Source: Gene Ontology annotations
Aspect: biological process
Further genes annotated only to more specific terms: 341
Evidence codes: IBA biological aspect of ancestor; IEA electronic annotation; ISS sequence or structural similarity; TAS traceable author statement

Genes annotated directly (4):
- MAFB (MAF bZIP transcription factor B): involved in, TAS PMID:8001130
- TFAP2B (transcription factor AP-2 beta): involved in, IEA
- SOX3 (SRY-box transcription factor 3): involved in, ISS
- TGFB2 (transforming growth factor beta 2): involved in, IEA

Genes annotated directly: involved in, IBA (23):
ASCL1, ASCL2, ATOH1, ATOH7, BHLHA15, BHLHE22, BHLHE23, MYO7A, MYO7B, NEUROD1, NEUROD2, NEUROD6, NEUROG1, NEUROG2, NEUROG3, OLIG1, OLIG2, OLIG3, PAX2, PAX4, PAX5, PAX6, PAX8

GO term: sensory organ development
The process whose specific outcome is the progression of sensory organs over time, from its formation to the mature structure.
Identifier: GO:0007423
Synonyms: sense organ development
Parent terms: is a animal organ development
Child terms with annotated genes: eye development (247); sensory organ boundary specification (1); ear development (112); nose development (10); tongue development (11); neuromast development (2); otic vesicle development (7); sensory organ morphogenesis (148)
